Phenotype: increased melanoma incidence
Species: Mus musculus
Database: Mouse Genome Informatics, Mammalian Phenotype annotations of single-gene genotypes
Description: greater than the expected number of malignant neoplasms, derived from melanocytes and occurring in pigmented tissues, in a specific population in a given time period
Identifier: MP:0010275
Parent terms: is a increased malignant tumor incidence
Child terms with annotated genes: increased cutaneous melanoma incidence (2)

Genes whose perturbation gives this phenotype (1):
- Cdkn2a (cyclin dependent kinase inhibitor 2A): Cdkn2a<tm2.1Brn>/Cdkn2a<tm2.1Brn> PMID:11544530

Further genes annotated to more specific terms (1):
Grm1
